POTEE (Homo sapiens): relations recorded in curated interaction databases

POTEE interacts with ACP1 (IntAct/BioGRID) [PMID 28514442, 33961781]; ACTB (BioGRID) [PMID 35271311]; ACTG1 (BioGRID) [PMID 35271311]; ADAR (BioGRID) [PMID 32433965]; AHCY (IntAct) [PMID 28877994]; AKAP1 (BioGRID) [PMID 34079125]; ALKAL2 (BioGRID) [PMID 33961781]; ANLN (BioGRID) [PMID 31586073]; AP4B1 (BioGRID) [PMID 33961781]; ARHGAP25 (BioGRID) [PMID 32203420]; ARHGAP36 (BioGRID) [PMID 32203420]; ARHGEF11 (BioGRID) [PMID 32203420]; ARHGEF25 (BioGRID) [PMID 32203420]; BMI1 (BioGRID) [PMID 24457600]; BRICD5 (BioGRID) [PMID 33961781]; C5orf24 (BioGRID) [PMID 33961781]; CALD1 (BioGRID) [PMID 35271311]; CBX3 (IntAct) [PMID 21888893]; CCR2 (IntAct/BioGRID) [PMID 28514442, 33961781]; CDC73 (BioGRID) [PMID 27462432]; CHMP4B (BioGRID) [PMID 31586073]; CHST14 (IntAct/BioGRID) [PMID 28514442, 33961781]; CHTOP (BioGRID) [PMID 33961781]; CINP (IntAct/BioGRID) [PMID 28514442, 33961781]; CLEC2D (BioGRID) [PMID 33961781].
POTEE interacts with CLSTN1 (BioGRID) [PMID 33961781]; CPA5 (IntAct/BioGRID) [PMID 28514442, 33961781]; CST11 (BioGRID) [PMID 33961781]; CST7 (IntAct/BioGRID) [PMID 28514442, 33961781]; CTBP1 (IntAct) [PMID 31041561]; CTTN (IntAct) [PMID 28877994]; CXADR (BioGRID) [PMID 34079125]; DEFA6 (IntAct/BioGRID) [PMID 28514442, 33961781]; DEGS1 (BioGRID) [PMID 35271311]; DHFR2 (BioGRID) [PMID 34079125]; ECT2 (BioGRID) [PMID 31586073]; ECT2L (BioGRID) [PMID 32203420]; ELSPBP1 (BioGRID) [PMID 33961781]; ERBB3 (BioGRID) [PMID 24189400]; ERRFI1 (BioGRID) [PMID 24189400]; ESR1 (IntAct/BioGRID) [PMID 31527615]; EXOC1 (IntAct/BioGRID) [PMID 28514442, 33961781]; EZH2 (BioGRID) [PMID 24457600]; FANCD2 (BioGRID) [PMID 31180492]; FASTKD2 (BioGRID) [PMID 32877691]; FBXL4 (BioGRID) [PMID 32877691]; FGD4 (BioGRID) [PMID 32203420]; FIBIN (BioGRID) [PMID 33961781]; FKBP5 (BioGRID) [PMID 35271311]; FMR1 (BioGRID) [PMID 24778252].
POTEE interacts with FSTL4 (BioGRID) [PMID 33961781]; GBA1 (BioGRID) [PMID 34644545]; GPR35 (IntAct/BioGRID) [PMID 26186194, 28514442, 33961781]; H2BC10 (BioGRID) [PMID 33961781]; H2BC4 (BioGRID) [PMID 33961781]; H2BC6 (BioGRID) [PMID 33961781]; H2BC7 (BioGRID) [PMID 33961781]; H2BC8 (BioGRID) [PMID 33961781]; HDAC6 (BioGRID) [PMID 35676659]; HEXIM1 (BioGRID) [PMID 29845934]; HMGB1 (IntAct/BioGRID) [PMID 28514442, 33961781]; HMOX2 (IntAct/BioGRID) [PMID 26186194, 28514442, 33961781]; HSPA5 (BioGRID) [PMID 36042349]; IFNE (BioGRID) [PMID 33961781]; IGF2BP3 (BioGRID) [PMID 35031058]; IL12RB1 (BioGRID) [PMID 33961781]; IL27RA (IntAct/BioGRID) [PMID 28514442, 33961781]; KIF14 (BioGRID) [PMID 31586073]; KIF20A (BioGRID) [PMID 31586073]; KIF23 (BioGRID) [PMID 31586073]; KLK10 (BioGRID) [PMID 33961781]; KLK9 (BioGRID) [PMID 33961781]; KLRC1 (BioGRID) [PMID 33961781]; LAMTOR3 (BioGRID) [PMID 33961781]; LARP7 (BioGRID) [PMID 29845934].
POTEE interacts with LOXL2 (BioGRID) [PMID 31409639]; LOXL3 (BioGRID) [PMID 33961781]; LRRCC1 (IntAct/BioGRID) [PMID 28514442, 33961781]; MED10 (BioGRID) [PMID 33961781]; MEPCE (BioGRID) [PMID 29845934]; MOGAT1 (BioGRID) [PMID 33961781]; MTCH1 (BioGRID) [PMID 32877691]; NAAA (BioGRID) [PMID 33961781]; NAPA (IntAct) [PMID 28877994]; NAPG (IntAct) [PMID 28877994]; NEK4 (IntAct/BioGRID) [PMID 25798074]; NONO (BioGRID) [PMID 31815296]; NUPR1 (BioGRID) [PMID 32780723]; OBSL1 (BioGRID) [PMID 31343991]; OCRL (BioGRID) [PMID 32203420]; OTC (BioGRID) [PMID 32877691]; PAK4 (BioGRID) [PMID 33961781]; PDGFD (IntAct/BioGRID) [PMID 28514442, 33961781]; PHB2 (BioGRID) [PMID 34079125]; PHGDH (IntAct) [PMID 28877994]; PLEKHA7 (IntAct) [PMID 28877994]; PLEKHG1 (BioGRID) [PMID 32203420]; PLEKHG3 (IntAct/BioGRID) [PMID 32203420]; PMM1 (IntAct/BioGRID) [PMID 26186194, 28514442, 33961781]; PRAME (BioGRID) [PMID 33961781].
POTEE interacts with PRG2 (IntAct/BioGRID) [PMID 26186194, 28514442, 33961781]; PRPH2 (BioGRID) [PMID 33961781]; PRTN3 (BioGRID) [PMID 33961781]; RAC2 (BioGRID) [PMID 31871319]; RC3H2 (BioGRID) [PMID 30209976]; RELA (BioGRID) [PMID 25331947]; RHOF (BioGRID) [PMID 31871319]; RLN2 (BioGRID) [PMID 33961781]; RNF123 (BioGRID) [PMID 29676528]; RPIA (BioGRID) [PMID 33961781]; RPN1 (IntAct) [PMID 28877994]; RPN2 (BioGRID) [PMID 36168628]; RPRD1B (IntAct) [PMID 28877994]; RPSA (IntAct) [PMID 28877994]; RPUSD3 (BioGRID) [PMID 32877691]; RPUSD4 (BioGRID) [PMID 32877691]; RRBP1 (IntAct) [PMID 28877994]; RSPRY1 (IntAct) [PMID 28877994]; SAFB (IntAct) [PMID 28877994]; SDC4 (IntAct) [PMID 28877994]; SDF2L1 (BioGRID) [PMID 33961781]; SEC13 (IntAct) [PMID 28877994]; SEC23A (IntAct) [PMID 28877994]; SEC23B (IntAct) [PMID 28877994]; SEC24C (IntAct) [PMID 28877994].
POTEE interacts with SEH1L (IntAct) [PMID 28877994]; SEMA7A (IntAct) [PMID 28877994]; SEPHS1 (IntAct) [PMID 28877994]; SEPTIN2 (IntAct) [PMID 28877994]; SEPTIN7 (IntAct) [PMID 28877994]; SERPINH1 (IntAct) [PMID 28877994]; SET (IntAct) [PMID 28877994]; SETD1A (IntAct) [PMID 28877994]; SF1 (IntAct) [PMID 28877994]; SFPQ (IntAct) [PMID 28877994]; SGF29 (IntAct) [PMID 28877994]; SGTA (IntAct) [PMID 28877994]; SH3GL1 (IntAct) [PMID 28877994]; SH3KBP1 (IntAct) [PMID 28877994]; SHKBP1 (IntAct) [PMID 28877994]; SIPA1L3 (IntAct) [PMID 28877994]; SLBP (IntAct) [PMID 28877994]; SLC66A1LP (BioGRID) [PMID 33961781]; SLFN11 (BioGRID) [PMID 33863777]; SMN1 (IntAct) [PMID 28877994]; SMN2 (IntAct) [PMID 28877994]; SMTN (IntAct) [PMID 28877994]; SMURF1 (BioGRID) [PMID 34662580]; SNRNP70 (IntAct) [PMID 28877994]; SNW1 (IntAct) [PMID 28877994].
POTEE interacts with SNX9 (IntAct) [PMID 28877994]; SORBS1 (IntAct) [PMID 28877994]; SORBS2 (IntAct) [PMID 28877994]; SP1 (BioGRID) [PMID 22266860]; SPDL1 (BioGRID) [PMID 30258100]; SPINT1 (IntAct) [PMID 28877994]; SPTAN1 (IntAct) [PMID 28877994]; SPTBN1 (IntAct) [PMID 28877994]; SQSTM1 (IntAct) [PMID 28877994]; SRC (IntAct) [PMID 28877994]; SRRM2 (IntAct) [PMID 28877994]; SRRT (IntAct) [PMID 28877994]; SSR1 (IntAct) [PMID 28877994]; STOML2 (IntAct) [PMID 28877994]; STON2 (IntAct) [PMID 28877994]; TERF2 (BioGRID) [PMID 33961781]; TFCP2 (BioGRID) [PMID 31501420]; TGDS (IntAct/BioGRID) [PMID 28514442, 33961781]; TM2D3 (BioGRID) [PMID 33961781]; TMEM186 (IntAct/BioGRID) [PMID 28514442, 33961781]; TRIM72 (BioGRID) [PMID 33961781]; TUBA1A (IntAct) [PMID 27291054]; TUBB3 (IntAct) [PMID 27291054]; UCHL5 (BioGRID) [PMID 21800051]; VAPA (BioGRID) [PMID 34079125].
POTEE interacts with VAV1 (IntAct/BioGRID) [PMID 32203420]; VIRMA (BioGRID) [PMID 29507755]; WDR1 (IntAct/BioGRID) [PMID 28514442, 33961781]; WDR5 (BioGRID) [PMID 33022573]; YAP1 (BioGRID) [PMID 31501420]; ZC2HC1B (BioGRID) [PMID 33961781]; ZNF684 (IntAct/BioGRID) [PMID 28514442, 33961781].